# LNPEP

Organism: Homo sapiens
Source: miEAA, miRTarBase mature

microRNAs (84):
hsa-miR-1-3p, hsa-miR-1197, hsa-miR-1237-3p, hsa-miR-1250-3p, hsa-miR-1253, hsa-miR-128-3p, hsa-miR-133a-5p, hsa-miR-138-5p, hsa-miR-1468-3p, hsa-miR-148a-3p, hsa-miR-148b-3p, hsa-miR-152-3p, hsa-miR-153-5p, hsa-miR-185-5p, hsa-miR-18a-3p, hsa-miR-216a-3p, hsa-miR-218-5p, hsa-miR-30e-3p, hsa-miR-3124-3p, hsa-miR-3150b-3p, hsa-miR-329-3p, hsa-miR-3529-5p, hsa-miR-361-5p, hsa-miR-362-3p, hsa-miR-3681-3p,
hsa-miR-3689a-5p, hsa-miR-3689b-5p, hsa-miR-3689e, hsa-miR-3689f, hsa-miR-379-5p, hsa-miR-3941, hsa-miR-4302, hsa-miR-4306, hsa-miR-4451, hsa-miR-4469, hsa-miR-4510, hsa-miR-4524a-3p, hsa-miR-4644, hsa-miR-4650-3p, hsa-miR-4689, hsa-miR-4697-3p, hsa-miR-4704-3p, hsa-miR-4720-3p, hsa-miR-4784, hsa-miR-4797-5p, hsa-miR-4804-3p, hsa-miR-485-3p, hsa-miR-5007-3p, hsa-miR-512-3p, hsa-miR-5196-3p,
hsa-miR-539-3p, hsa-miR-539-5p, hsa-miR-548aj-5p, hsa-miR-548aw, hsa-miR-548f-5p, hsa-miR-548g-5p, hsa-miR-548x-5p, hsa-miR-5680, hsa-miR-5692a, hsa-miR-5705, hsa-miR-603, hsa-miR-6127, hsa-miR-6129, hsa-miR-6130, hsa-miR-6131, hsa-miR-6133, hsa-miR-636, hsa-miR-6731-5p, hsa-miR-6749-3p, hsa-miR-6758-5p, hsa-miR-6760-5p, hsa-miR-6770-5p, hsa-miR-6783-5p, hsa-miR-6844, hsa-miR-6856-5p,
hsa-miR-6858-5p, hsa-miR-6868-3p, hsa-miR-6873-5p, hsa-miR-6888-5p, hsa-miR-744-5p, hsa-miR-8080, hsa-miR-8085, hsa-miR-8485, hsa-miR-877-5p
